Retinoic acid receptor RXR-alpha (RXRA)
Therapeutic Target Database, successful target

Gene: RXRA
Synonyms: Retinoid X receptor alpha; RXRalpha; Nuclear receptor subfamily 2 group B member 1; NR2B1
Class: Nuclear hormone receptor
Function: Retinoic acid receptors bind as heterodimers to their target response elements in response to their ligands, all-trans or 9-cis retinoic acid, and regulate gene expression in various biological processes. The RAR/RXR heterodimers bind to the retinoic acid response elements (RARE) composed of tandem 5'-AGGTCA-3' sites known as DR1-DR5. The high affinity ligand for RXRs is 9-cis retinoic acid. RXRA serves as a common heterodimeric partner for a number of nuclear receptors. In the absence of ligand, the RXR-RAR heterodimers associate with a multiprotein complex containing transcription corepressors that induce histone acetylation, chromatin condensation and transcriptional suppression. On ligand binding, the corepressors dissociate from the receptors and associate with the coactivators leading to transcriptional activation. The RXRA/PPARA heterodimer is required for PPARA transcriptional activity on fatty acid oxidation genes such as ACOX1 and the P450 system genes. Receptor for retinoic acid.

Drugs by highest clinical status
Approved: Bexarotene (modulator); Alitretinoin (agonist)
Investigative: CD3254 (agonist); phytanic acid (agonist); UVI3003 (antagonist); Tributylstannanyl (inhibitor); methoprene acid (agonist); PA451 (antagonist); (5BETA)-PREGNANE-3,20-DIONE (inhibitor); 2-chloro-5-nitro-N-phenylbenzamide (inhibitor); AGN-34 (inhibitor); LG100754 (antagonist)
